PMC3184987__F5
Homo sapiens, Harmonizome dataset PFOCR Pathway Figure Associations 2024

Activation-Induced Cytidine Deaminase (AID)-Associated Multigene Signature to Assess Impact of AID in Etiology of Diseases with Inflammatory Component (Pathway Figure Optical Character Recognition, )

Study: PMC3184987
Link: https://pfocr.wikipathways.org/figures/PMC3184987__F5.html
Set type: pathway
Association: protein-pathway associations extracted from figures in published literature
Measurement: association by literature curation

Genes (13):
ID2, CD3E, CD19, IRF8, FCER1G, PAX5, CD14, EGR1, EGR2, IL13, ID3, FCER1A, CD86
